IGFBP2
Homo sapiens, miEAA, miRTarBase mature

microRNAs (4):
- hsa-miR-126-3p
- hsa-miR-204-5p
- hsa-miR-335-5p
- hsa-miR-491-3p
